Organism: Homo sapiens
Source: Gene Ontology annotations
Aspect: biological process
Evidence codes: IEA electronic annotation; ISS sequence or structural similarity

Genes annotated directly (3):
- ADGRG1 (adhesion G protein-coupled receptor G1): involved in, ISS; IEA
- RTN4 (reticulon 4): involved in, ISS; IEA
- P2RY12 (purinergic receptor P2Y12): involved in, ISS (occurs in microglial cell)

Further genes annotated to more specific terms (17):
ADAT2, ADAT3, COL3A1, DAB1, DAB2IP, DISC1, LAMB1, LRP8, MBOAT7, PAFAH1B1, RELN, SOCS7, SRGAP2, SRGAP2C, SUN1, SUN2, ZMIZ1

GO term: cerebral cortex radial glia-guided migration
The radial migration of neuronal or glial precursor cells along radial glial cells during the development of the cerebral cortex.
Identifier: GO:0021801
Synonyms: cerebral cortex radial glia guided migration; cerebral cortex radial glia-dependent cell migration
Parent terms: is a cerebral cortex radially oriented cell migration; is a telencephalon glial cell migration
Child terms with annotated genes: neuronal-glial interaction involved in cerebral cortex radial glia guided migration (1); cell motility involved in cerebral cortex radial glia guided migration (5); layer formation in cerebral cortex (9); pyramidal neuron migration to cerebral cortex (4)
